Organism: Sus scrofa
Source: Gene Ontology annotations
Aspect: molecular function
Evidence codes: IEA electronic annotation

Genes annotated directly: enables, IEA (7):
- CITED1 (Cbp/p300 interacting transactivator with Glu/Asp rich carboxy-terminal domain 1)
- FOXH1 (forkhead box H1)
- GATA4 (GATA binding protein 4)
- SMAD2 (SMAD family member 2)
- SMAD6 (SMAD family member 6)
- TRIM33 (tripartite motif containing 33)
- USP9X (ubiquitin specific peptidase 9 X-linked)

GO term: co-SMAD binding
Binding to a common mediator SMAD signaling protein.
Identifier: GO:0070410
Synonyms: common mediator SMAD binding; common partner SMAD binding; common-mediator SMAD binding; common-partner SMAD binding
Parent terms: is a SMAD binding
